Gene set: TG(20:2n6/22:1(13Z)/18:3(9Z,12Z,15Z))
Species: Homo sapiens
Database: Harmonizome dataset HMDB Metabolites of Enzymes
Link: http://www.hmdb.ca/metabolites/HMDB53439
Set type: metabolite
Association: protein-metabolite associations by manual literature curation
Measurement: association by literature curation

Genes (34):
- APOA1 (apolipoprotein A1)
- APOA4 (apolipoprotein A4)
- APOA5 (apolipoprotein A5)
- APOB (apolipoprotein B)
- APOC3 (apolipoprotein C3)
- APOE (apolipoprotein E)
- CD36 (CD36 molecule (CD36 blood group))
- CEL (carboxyl ester lipase)
- CES1 (carboxylesterase 1)
- CETP (cholesteryl ester transfer protein)
- CPT1A (carnitine palmitoyltransferase 1A)
- CPT1B (carnitine palmitoyltransferase 1B)
- CPT2 (carnitine palmitoyltransferase 2)
- DGAT1 (diacylglycerol O-acyltransferase 1)
- DGAT2 (diacylglycerol O-acyltransferase 2)
- LIPA (lipase A, lysosomal acid type)
- LIPC (lipase C, hepatic type)
- LIPE (lipase E, hormone sensitive type)
- LIPF (lipase F, gastric type)
- LIPG (lipase G, endothelial type)
- LPL (lipoprotein lipase)
- MGLL (monoglyceride lipase)
- MOGAT1 (monoacylglycerol O-acyltransferase 1)
- MOGAT2 (monoacylglycerol O-acyltransferase 2)
- MOGAT3 (monoacylglycerol O-acyltransferase 3)
- MTTP (microsomal triglyceride transfer protein)
- P4HB (prolyl 4-hydroxylase subunit beta)
- PLB1 (phospholipase B1)
- PNLIP (pancreatic lipase)
- PNLIPRP1 (pancreatic lipase related protein 1)
- PNLIPRP2 (pancreatic lipase related protein 2 (gene/pseudogene))
- PNPLA3 (patatin like domain 3, 1-acylglycerol-3-phosphate O-acyltransferase)
- PNPLA4 (patatin like domain 4, phospholipase and triacylglycerol lipase)
- SLC27A1 (solute carrier family 27 member 1)
